Disease: Unilateral agenesis of kidney
Species: Homo sapiens
Database: DisGeNET, curated associations
UMLS: C0266294
Class: Congenital Abnormality

Associated genes (8):
- FREM2 (FRAS1 related extracellular matrix 2): score 0.40; ORPHANET; 2 papers
- RET (ret proto-oncogene): score 0.31; ORPHANET; 2 papers
- GREB1L (GREB1 like retinoic acid receptor coactivator): score 0.31; ORPHANET; 2 papers
- FRAS1 (Fraser extracellular matrix complex subunit 1): score 0.31; ORPHANET; 2 papers
- BMP4 (bone morphogenetic protein 4): score 0.30; ORPHANET; 1 papers
- UPK3A (uroplakin 3A): score 0.30; ORPHANET; 1 papers
- DSTYK (dual serine/threonine and tyrosine protein kinase): score 0.30; ORPHANET; 2 papers
- FREM1 (FRAS1 related extracellular matrix 1): score 0.30; ORPHANET; 2 papers
